# negative regulation of actin nucleation

Organism: Sus scrofa
Source: Gene Ontology annotations
Aspect: biological process
Evidence codes: IBA biological aspect of ancestor; IEA electronic annotation

Any process that stops, prevents, or reduces the frequency, rate or extent of actin nucleation, the initial step in the formation of an actin filament in which actin monomers combine to form a new filament.

Genes annotated directly (2):
- ARPIN (actin related protein 2/3 complex inhibitor): involved in, IEA; IBA
- CORO1A (coronin 1A): involved in, IEA

Further genes annotated to more specific terms (4):
- CTNNA2 (catenin alpha 2)
- DNAI3 (dynein axonemal intermediate chain 3)
- GMFB (glia maturation factor beta)
- HIP1R (huntingtin interacting protein 1 related)

Identifier: GO:0051126
Synonyms: down regulation of actin nucleation; down-regulation of actin nucleation; downregulation of actin nucleation
Parent terms: is a regulation of actin nucleation; is a negative regulation of cytoskeleton organization; is a negative regulation of supramolecular fiber organization
Regulates: negatively regulates actin nucleation
Child terms with annotated genes: negative regulation of Arp2/3 complex-mediated actin nucleation (4)
